Gene group: S10 serine carboxypeptidases (S10P)
Species: Drosophila melanogaster
Database: FlyBase gene groups
Identifier: FBgg0001433
Parent terms: subgroup of Serine peptidases (SPEPT)

Members (5):
CG4572, CG32483, CG31821, CG31823, hiro
